SP7 (Sp7 transcription factor)
Homo sapiens, TransmiR v3, literature

Repressed microRNAs (1):
- hsa-mir-93: PMID 22467200
